Organism: Gallus gallus
Source: Gene Ontology annotations
Aspect: cellular component
Evidence codes: IBA biological aspect of ancestor; IEA electronic annotation

Genes annotated directly (4):
- COPS7B: part of, IEA; IBA
- SLA2 (Src like adaptor 2): part of, IBA
- GRAPL (GRB2 related adaptor protein like): part of, IBA
- COPS8: part of, IEA; IBA

Genes annotated directly: colocalizes with, IEA (11):
- AMOT (angiomotin)
- AMOTL1 (angiomotin like 1)
- BASP1 (brain abundant membrane attached signal protein 1)
- DCAF1 (DDB1 and CUL4 associated factor 1)
- DOCK7 (dedicator of cytokinesis 7)
- EPB41L2 (erythrocyte membrane protein band 4.1 like 2)
- HSP90AB1 (heat shock protein 90 alpha family class B member 1)
- HSPA5 (heat shock 70kDa protein 5 (glucose-regulated protein, 78kDa))
- MYH9 (myosin, heavy chain 9, non-muscle)
- NCKIPSD (NCK interacting protein with SH3 domain)
- TMOD1 (tropomodulin 1)

Genes annotated directly: part of, IEA (4):
COPS7A COPS9 THEMIS PLCG1

Genes annotated directly: part of, IBA; IEA (6):
GPS1, COPS3, COPS5, GRB2, COPS4, COPS2

GO term: COP9 signalosome
A protein complex that catalyzes the deneddylation of proteins, including the cullin component of SCF ubiquitin E3 ligase; deneddylation increases the activity of cullin family ubiquitin ligases. The signalosome is involved in many regulatory process, including some which control development, in many species; also regulates photomorphogenesis in plants; in many species its subunits are highly similar to those of the proteasome.
Identifier: GO:0008180
Synonyms: COP9 complex; CSN
Parent terms: is a nuclear protein-containing complex
